# anaphase-promoting complex

Organism: Canis lupus familiaris
Source: Gene Ontology annotations
Aspect: cellular component
Evidence codes: IBA biological aspect of ancestor; IEA electronic annotation

A ubiquitin ligase complex that degrades mitotic cyclins and anaphase inhibitory protein, thereby triggering sister chromatid separation and exit from mitosis. Substrate recognition by APC occurs through degradation signals, the most common of which is termed the Dbox degradation motif, originally discovered in cyclin B.

Genes annotated directly (2):
- MAD2L2 (mitotic arrest deficient 2 like 2): colocalizes with, IEA
- CDC20 (cell division cycle 20): colocalizes with, IEA | part of, IBA; IEA

Genes annotated directly: part of, IEA (6):
- A0A8I3NFQ4
- ANAPC15 (anaphase promoting complex subunit 15)
- CDC20B (cell division cycle 20B)
- CDC23 (cell division cycle 23)
- FZR1 (fizzy and cell division cycle 20 related 1)
- UBE2S (ubiquitin conjugating enzyme E2 S)

Genes annotated directly: part of, IEA; IBA (8):
ANAPC10 CDC26 ANAPC16 ANAPC13 ANAPC1 ANAPC4 ANAPC5 ANAPC11

Genes annotated directly: part of, IBA; IEA (4):
- ANAPC2 (anaphase promoting complex subunit 2)
- ANAPC7 (anaphase promoting complex subunit 7)
- CDC16 (cell division cycle 16)
- CDC27 (cell division cycle 27)

Identifier: GO:0005680
Synonyms: anaphase promoting complex; cyclosome
Parent terms: is a nuclear ubiquitin ligase complex; is a cullin-RING ubiquitin ligase complex
